Gene set: MYC CH12.LX mm9
Species: Mus musculus
Database: Enrichr library ENCODE TF ChIP-seq 2015
Set type: target genes near binding peaks of a transcription factor in ChIP experiments
Resource: http://genome.ucsc.edu/ENCODE/downloads.html

Genes (2000):
1110004F10Rik, 1110059E24Rik, 1500015A07Rik, 1600012H06Rik, 1700001G11Rik, 1700001G17Rik, 1700003G18Rik, 1700007L15Rik, 1700017G19Rik, 1700018L02Rik, 1700030K09Rik, 1700065D16Rik, 1700084E18Rik, 1700113A16Rik, 1700125G22Rik, 1810014B01Rik, 1810024B03Rik, 1810030O07Rik, 2010016I18Rik, 2310033P09Rik, 2310034G01Rik, 2310057M21Rik, 2310068J16Rik, 2410012E07Rik, 2610005L07Rik,
2810001G20Rik, 2810454H06Rik, 2900005J15Rik, 2900009J06Rik, 2900076A07Rik, 3300005D01Rik, 4632415L05Rik, 4632428C04Rik, 4831440E17Rik, 4921536K21Rik, 4930503L19Rik, 4933408J17Rik, 4933433G15Rik, 5031434O11Rik, 5730409E04Rik, 6030458C11Rik, 6230400D17Rik, 9030404E10Rik, 9130401M01Rik, 9330151L19Rik, 9330159M07Rik, 9330175E14Rik, 9430038I01Rik, A230072C01Rik, A230108P19Rik,
A730017L22Rik, A930015D03Rik, AA414768, AA987161, Aaas, Aacs, Aamdc, Aars1, Aasdh, Aasdhppt, Aatf, Abca1, Abca8b, Abcb6, Abcb8, Abcc4, Abcc5, Abcf1, Abcf2, Abhd14b, Abhd16a, Abhd17a, Abhd6, Acaa2, Acad8,
Acadm, Acads, Acadsb, Acat1, Acbd3, Ccr10, Aco1, Acox1, Actl6a, Actr6, Acy1, Acyp1, Adam3, Adamts17, Adat3, Adck1, Add3, Adhfe1, Adk, Adpgk, Adprm, Adsl, Aen, Afg2a, Afg2b,
Agk, Ahcy, Ahsa1, AI480653, AI987944, Aimp1, Aimp2, AK010878, Ak4, Akap1, Akr7a5, Akt2, Aldh16a1, Aldh2, Alg11, Alg13, Alg8, Alkbh3, Alkbh6, Alpk1, Amacr, Amz2, Anapc5, Angptl4, Ank3,
Ankle1, Ankra2, Ankrd12, Anln, Anp32e, Ap1s3, Ap2m1, Ap2s1, Ap4e1, Ap4s1, Ap5s1, Ap5z1, Apbb3, Apex1, Apex2, Aph1a, Aplf, Apoo, Apoo-ps, Appbp2, Appbp2os, Aqp11, Araf, Arb2a, Arel1,
Arfgap1, Arfgap2, Arhgap1, Arhgap11a, Arhgap19, Arhgap27os3, Arhgap30, Arhgap45, Arid5a, Arl16, Arl5c, Arl6ip1, Armc10, Armc7, Armc8, Armh3, Arpc1a, Arpc3, Arrb2, Arrdc2, Arsk, Arv1, Asb13, Asb6, Ascc2,
Ascl4, Asnsd1, Asph, Asrgl1, Atad1, Atad5, Atf5, Atf6, Atf6b, Atf7, Atg16l1, Atg16l2, Atg4b, Atg5, Atox1, Atp2a3, Atp5f1d, Atp5mc3, Atp6ap1, Atp6v0b, Atpaf2, Atpsckmt, Atraid, Atrip, Atxn10,
AU022252, AU040320, Aurkaip1, Aurkb, AW146154, AW209491, AW549877, AY074887, B330016D10Rik, B3galt4, B4galt6, B930059L03Rik, Bag4, Bag6, BC003331, BC003965, BC004004, BC005624, BC017158, BC018507, BC026585, BC026590, BC028528, BC029214, BC048403,
BC051142, BC056474, Bcap31, Bcar3, Bcas2, Bccip, Bcl2l1, Bcl2l11, Bcl2l12, Bclaf1, Bclaf3, Bdh2, Bhlha15, Bhlhe41, Birc5, Blmh, Bloc1s4, Bloc1s6, Blvra, Blvrb, Bms1, Bola1, Bola3, Brca2, Brd8,
Brf2, Brms1l, Bscl2, Bsg, Bst2, Btaf1, Btg2, Btla, Btn2a2, Bub1b, Bub3, Bud31, Bzw2, C030037D09Rik, C1galt1c1, C1rl, C920006O11Rik, Cage1, Cahm, Calm2, Calr3, Calu, Caml, Card11, Casp1,
Casp2, Casp8, Casp8ap2, Cbx1, Ccdc126, Ccdc15, Ccdc22, Ccdc57, Ccdc61, Ccdc62, Ccdc85b, Ccdc9, Ccnd2, Ccnf, Ccnj, Ccnk, Ccnq, Ccnt2, Ccs, Cct2, Cct8, Cd164, Cd19, Cd2, Cd274,
Cd2bp2, Cd300lf, Cd52, Cd68, Cd70, Cd79a, Cdc20, Cdc26, Cdc42, Cdc5l, Cdc73, Cdca4, Cdca7, Cdca8, Cdip1, Cdk1, Cdk2, Cdk5rap1, Cdk5rap3, Cdkn1a, Ceacam1, Cebpzos, Cenpe, Cenpi, Cenpl,
Cenpn, Cenps, Cenpw, Cep295, Cers2, Cfap119, Cfap96, Cfp, Chaf1b, Chchd1, Chchd2l2, Chek1, Chek2, Chit1, Chlsn, Chmp1b2, Chmp2a, Chst12, Chsy1, Ciao3, Ciapin1, Cilk1, Cimap3, Cinp, Cisd1,
Ciz1, Ckap2l, Cks1b, Clcn7, Clec2d, Clhc1, Clk3, Cln5, Clspn, Cluh, Cmc1, Cmss1, Cmtr2, Cnih4, Cnpy2, Cnr2, Coa4, Coa5, Coasy, Coil, Colgalt1, Commd10, Commd2, Commd5, Commd7,
Commd9, Cope, Copg1, Cops5, Cops6, Cops8, Coq10b, Coq9, Cox10, Cox14, Cox5a, Cox6c, Cox8a, Cpsf1, Crbn, Crcp, Creb3, Creg1, Crim1, Crtc1, Cryz, Cs, Csad, Csde1, Csf1,
Csnk1d, Csnk1g3, Csnk2b, Csrp1, Cstb, Cstf1, Cstf2, Cstf3, Cth, Ctnnbl1, Ctsa, Ctsc, Ctsz, Ctu1, Ctu2, Cul5, Cul7, Cuta, Cwc22, Cwc27, Cxcr5, Cyb5d2, Cyb5r1, Cyp20a1, Cyp2ab1,
Cyp4f13, Cyren, Czib, D130017N08Rik, D17H6S53E, D3Ertd751e, D430020J02Rik, D930048N14Rik, Daglb, Dand5, Dapk3, Dars2, Daxx, Dbt, Dcaf12, Dcaf17, Dcaf4, Dcaf8, Dcakd, Dclre1b, Dclre1c, Dcp2, Dctn6, Dctpp1, Dcxr,
Ddb1, Ddx10, Ddx24, Ddx3y, Ddx41, Ddx42, Ddx47, Ddx5, Ddx50, Ddx52, Ddx54, Ddx56, Dele1, Dennd4b, Dennd6b, Deptor, Derl2, Dffb, Dhcr24, Dhdh, Dhfr, Dhps, Dhrs1, Dhrs7, Dhx15,
Dhx33, Dhx34, Dhx35, Dhx37, Dhx8, Dio1, Dis3, Dis3l2, Dlg1, Dlgap5, Dlk2, Dmac2, Dmac2l, Dmtf1, Dna2, Dnajc1, Dnajc17, Dnajc30, Dnajc4, Dnajc5, Dnase1l1, Dnttip2, Dock2, Dock4, Dohh,
Dolk, Dpf3, Dph2, Dph7, Dpm1, Dpm2, Dpp3, Dpp7, Dpp8, Dpp9, Drg2, Drosha, Dscc1, Dstn, Dtl, Dtwd2, Dtx3l, Dus1l, Dusp1, Dusp12, Dusp18, Dusp23, Dvl2, Dxo, Dync2i2,
Dynlrb1, Dynlt1b, E030011O05Rik, E130018N17Rik, E130304I02Rik, E2f6, E4f1, Eaf1, Eaf2, Ebi3, Ech1, Echdc2, Echdc3, Ect2, Ect2l, Edem2, Eef1akmt1, Eef2k, Eefsec, Efhd2, Ehd2, Ehd3, Eid2b, Eif1ax, Eif2ak2,
Eif2b4, Eif2b5, Eif2d, Eif2s1, Eif3b, Eif3c, Eif3e, Eif3g, Eif3h, Eif3i, Eif3l, Eif3m, Eif4enif1, Eif4g3, Elac2, Elf3, Elmod3, Elp1, Elp2, Elp3, Elp6, Emc10, Emc6, Emd, Eme1,
Engase, Eno4, Entpd6, Entr1, Ep400, Hlf, Eps15l1, Erap1, Ercc3, Ercc4, Ercc6, Ercc6l, Ercc6l2, Ercc8, Esco1, Espl1, Ess2, Etfb, Ewsr1, Exd2, Exoc5, Exosc1, Exosc4, Exosc5, Exosc7,
Extl2, Ezr, Fahd2a, Fam120b, Fam174c, Fam43a, Fam53b, Fam72a, Fam91a1, Fancd2, Fanci, Fars2, Farsb, Fastk, Fau, Fbl, Fbxl12, Fbxl12os, Fbxl18, Fbxl20, Fbxl6, Fbxl9, Fbxo22, Fbxo47, Fbxo48,
Fbxo8, Fbxo9, Fcf1, Fcrl5, Fdx2, Fen1, Ferry3, Fes, Fgd3, Fgfbp3, Fgfr1op2, Fgfrl1, Fh1, Fignl1, Fiz1, Fkbp14, Fkbp3, Fkbp4, Flcn, Flnb, Fmr1, Fmr1os, Fnbp4, Fndc3c1, Fnta,
Foxo3, Foxred1, Fto, Ftsj3, Fubp1, Fundc2, Fuz, G2e3, G6pc3, Gaa, Gabpa, Gabpb2, Gadd45gip1, Galk1, Ganab, Gapdh, Gata3un, Gatd1, Gcat, Gcsh, Gdpgp1, Gemin7, Get1, Gfi1, Ggct,
Ggnbp1, Gid4, Gimap7, Gk, Glb1, Glmn, Glo1, Glod4, Glul, Glyr1, Gm10052, Cycs, Gm10069, Gm12191, Gm14023, Gm15787, Gm16023, Gm16062, Gm16576, Gm17801, Gm19710, Gm20604, Gm20735, Gm2093, Gm21057,
Gm2447, Gm2518, Gm3336, Gm4013, Gm4532, Gm4890, Gm5113, Gm5124, Gm5464, Gm5643, Gm6644, Gm6787, Gm9958, Gmnn, Gnasas1, Gnb1l, Gne, Gnl2, Gnpda1, Gnptg, Gns, Golga1, Golga3, Golga5, Golgb1,
Golt1b, Gon4l, Gorasp1, Gosr2, Gpaa1, Gpank1, Gpd1l, Gpi1, Gpn2, Gpn3, Gpr132, Gpr19, Gpx6, Grap, Grcc10, Grk5, Grpel2, Grwd1, Gsdmd, Gss, Gsto1, Gstp1, Gtf2a1, Gtf2a1l, Gtf2f2,
Gtf2h4, Gtf2h5, Gtf2ird2, Gtse1, Guk1, Gypc, H13, H2-DMb1, H2-Eb2, H2-K1, H2-K2, H2-Q4, H2-Q6, H2-Q7, H2-Q8, H2-Q9, H2ac21, H2ax, H3c8, H4c11, Hace1, Harbi1, Hars1, Hars2, Haus2,
Haus4, Haus6, Haus8, Hax1, Hcfc1r1, Hcls1, Hdac10, Hdhd2, Hdlbp, Heatr1, Heatr3, Hemk1, Hepacam2, Herpud2, Hexd, Hgs, Hibadh, Hint1, Hint3, Hira, Hltf, Hmbs, Hmgb2, Hmgn5, Hmx2,
Hnrnpa1, Hnrnpd, Hnrnph1, Hnrnpul2, Hpdl, Hprt1, Hps6, Hsd17b7, Hsd17b8, Hsf1, Hsp90ab1, Hspa14, Hspa4, Hspa9, Hspbap1, Hspbp1, Htt, Huwe1, Hyal2, Hyi, Hyls1, Iba57, Ibtk, Ice2, Idh2,
Idh3a, Idh3b, Ids, Ift80, Igbp1, Igfbp2, Ighmbp2, Ik, Ikbkg, Ikzf5, Il15, Il2rg, Il6ra, Ilf3, Immt, Imp4, Impdh2, Inf2, Ing3, Ino80c, Inpp5d, Inpp5k, Insyn2b, Ints13, Ints3,
Ints4, Ints5, Ints6l, Ipo9, Iqgap3, Irak1bp1, Irak2, Irf1, Irf2, Irf2bpl, Irf3, Irf8, Irf9, Irgc, Irgq, Isg20l2, Isoc2a, Isyna1, Itgb2, Itgb3bp, Itpripl1, Izumo4, Jmjd6, Jmjd8, Jpt1,
Jpx, Jrk, Jtb, Junb, Kantr, Kat2a, Kat7, Kbtbd3, Kbtbd8, Kcnab3, Kcnk10, Kctd11, Kdm5d, Kif18b, Kif20a, Mpp1, Kif2c, Kifc5b, Klhdc3, Klhdc4, Klhl11, Klhl21, Kmt5a, Kpna2, Krtcap2,
Kti12, Kxd1, Kyat1, Kyat3, L2hgdh, Lamtor1, Lamtor4, Larp4b, Lars2, Lax1, Lcmt2, Ldb1, Leng8, Lgr4, Lhpp, Lias, Lig3, Lin52, Tgs1, Lin9, Lipg, Lpar2, Lrrc32, Lrrc51, Lrrc57, Lrrc59,
Lrrk1, Lsg1, Lsm10, Lsm11, Lsm12, Lsm3, Lsm7, Lta, Ltv1, Lxn, Ly75, Ly9, Ly96, Lyrm1, Lyrm4, Lztr1, M6pr, Macrod1, Mad2l1, Magoh, Maip1, Mak16, Malsu1, Man2c1, Manbal,
Map2k6, Map2k7, Mapk6, Mapk8ip3, Mars2, Mbd1, Mboat7, Mc1r, Mcfd2, Mcm3ap, Mcm6, Mcm7, Mcmbp, Mcrs1, Mdc1, Mdn1, Me2, Mecr, Med18, Med21, Mef2a, Mef2d, Mepce, Mesd, Mettl18,
Mettl23, Mettl25, Mettl4, Mettl5, Mettl6, Mfsd2a, Micos13, Micu2, Mid1ip1, Mief1, Mief2, Milr1, Mims1, Mipep, Mir18, Mir1934, Mir1938, Mir1947, Mir19a, Mir3060, Mir5132, Mir5135, Mir704, Mir713, Mis18bp1,
Mlst8, Mmgt1, Mns1, Mob1a, Mob3c, Mocs3, Morc2a, Mospd3, Mpeg1, Mphosph10, Mplkip, Mre11a, Mrfap1, Mri1, Mrm3, Mrpl12, Mrpl13, Mrpl15, Mrpl16, Mrpl2, Mrpl21, Mrpl27, Mrpl28, Mrpl34, Mrpl35,
Mrpl37, Mrpl38, Mrpl4, Mrpl40, Mrpl44, Mrpl47, Mrpl52, Mrpl58, Mrps10, Mrps16, Mrps17, Mrps2, Mrps27, Mrps30, Mrps33, Mrps28, Mrps35, Mrs2, Mrto4, Msh3, Msl3, Msto1, Mt1, Mta2, Mtbp, Mtch1,
Mtfmt, Mtfp1, Mtfr1l, Mthfd1l, Mtmr6, Mtpap, Mtrr, Mtss1, Mutyh, Mvb12b, Myd88, Myg1, Myl12a, Mynn, Nmi, Myo9b, Mysm1, Mzt2, N4bp2l2, N4bp3, Naa10, Naa15, Naa38, Naf1, Naglu,
Nat10, Nbeal2, Ncbp2, Ncbp2as2, Ncdn, Nceh1, Ncoa4, Drg1, Ndufa1, Ndufa10, Ndufa2, Ndufa5, Ndufa7, Ndufaf3, Ndufaf4, Ndufaf5, Ndufb2, Ndufb6, Ndufc2, Ndufs6, Ndufv2, Ndufv3, Necap1, Nedd9, Neil2,
Nek1, Nek9, Nelfb, Nelfcd, Nelfe, Nemf, Nemp2, Neu1, Nf2, Nfatc2, Nfkb2, Nfs1, Nfx1, Nhp2, Nin, Nkiras1, Nlrx1, Nme3, Nme6, Noa1, Noazfp, Noc4l, Nol11, Nol6, Nom1,
Nomo1, Nono, Nop2, Nop58, Nop9, Npat, Npm3, Nprl2, Tec, Nrde2, Nrp2, Nsfl1c, Nsl1, Nsun3, Nt5c, Nthl1, Ntmt1, Ntpcr, Nubp1, Nubp2, Nucks1, Nudcd3, Nudt1, Nudt13, Nudt16l1,
Nudt8, Nup107, Nup133, Nup155, Nup160, Nup188, Nup210, Nup37, Nup43, Nup85, Nup88, Nup93, Nupr2, Nutf2, Nutf2-ps1, Nvl, Nxt1, Ogg1, Ogt, Orc1, Orc2, Orc5, Orc6, Osgep, Osm,
Ost4, Otud6b, Oxsm, P2ry10b, P2ry12, P2ry2, P4ha2, Pabir2, Pacc1, Paf1, Pafah2, Paics, Pank1, Panx1, Parp1, Parp2, Parpbp, Pars2, Pbdc1, Pbk, Pbld2, Pcbd2, Pcgf5, Pcgf6, Pcna,
Pcnx3, Pcyt2, Pdcd2, Pdcd5, Pdcd7, Pdf, Pdp2, Pdxk, Pdzd11, Pebp1, Pelp1, Pepd, Per1, Per2, Pes1, Pex11b, Pex19, Pex2, Pex3, Pex6, Pex7, Pfdn2, Pfkp, Phaf1, Phb1,
Phc3, Phf11, Phf8, Phpt1, Phrf1, Phtf1, Pick1, Pif1, Pigc, Pigk, Pigl, Pigm, Pigv, Pik3c3, Pip4p2, Pip5k1c, Pisd, Pisd-ps2, Pithd1, Pitpnb, Pla2g12a, Pla2g4a, Plgrkt, Plin2, Plk1,
Plk4, Plod3, Plscr3, Pmm2, Pmpca, Pms1, Pms2, Pnkd, Pnn, Pno1, Pnpla3, Poc5, Pofut4, Polb, Pold2, Poldip2, Pole3, Pole4, Polr1a, Polr1e, Polr1f, Polr1h, Polr1has, Polr2f, Polr2g,
Polr2h, Polr2i, Polr2k, Polr2l, Polr3b, Polr3c, Polr3d, Polr3g, Polr3h, Polr3k, Polrmt, Pomp, Pop1, Pop7, Pot1a, Pot1b, Ppa1, Ppa2, Ppat, Ppcdc, Ppdpf, Ppia, Ppib, Ppie, Ppil1,
Ppil2, Ppil3, Ppm1b, Ppm1g, Ppm1k, Ppp1r37, Ppp1r7, Ppp2r2a, Pqbp1, Pradc1, Prdx1, Prelid1, Prelid3b, Prim1, Primpol, Prkab2, Pkd1, Prkdc, Prkrip1, Prkx, Prmt1, Prmt2ip, Prmt5, Prmt7, Prodh,
Proser2, Prox2, Prpf31, Prpf4, Prpf40a, Prpf6, Prpf8, Prps2, Prr11, Prr14l, Psenen, Psma2, Psma4, Psma5, Psma6, Psmb1, Psmb4, Psmb9, Psmc3, Psmd10, Psmd9, Psme1, Psme2, Psme3, Psme3ip1,
Psmf1, Ptbp1, Ptcd2, Ptdss2, Ptges2, Ptpa, Ptpn2, Lars1, Ptprs, Ptrh1, Ptrh2, Ptrhd1, Pum1, Pus3, Pusl1, Pwp2, Pycr1, Pyurf, Qtgal, Qtrt2, R3hcc1, Rab10, Rab10os, Rab11b, Rab11fip1,
Rab11fip4os1, Rab20, Rab24, Rab31, Rab3d, Rabac1, Rabep2, Rabepk, Rabif, Rac2, Rad18, Rad50, Rad51b, Rad51c, Rad9a, Rad9b, Rai1, Raly, Ranbp1, Ranbp3, Rangap1, Rapgef6, Rasal1, Rasal2, Rbis,
Rbm12b2, Rbm14, Rbm15, Rbm18, Rbm22, Rbm26, Rbm27, Rbm28, Rbm3, Rbm43, Rbm47, Rbm8a, Rbmx2, Rbsn, Rcl1, Rdh13, Pan2, Recql5, Renbp, Retsat, Rexo4, Rfc4, Rgcc, Rgs14, Rgs19,
Rgs9, Rhebl1, Rhoa, Rhob, Rida, Ring1, Riok1, Riox1, Rmdn3, Rmi1, Rmi2, Rnaseh2a, Rnaseh2c, Rnf113a1, Rnf13, Rnf138, Rnf41, Rnf8, Rnft1, Rnh1, Rnmt, Rnpep, Rnps1, Romo1, Rpain,
Rpap2, Rpf1, Rpl10, Rpl13, Rpl14, Rpl15, Rpl18a, Rpl22l1, Rpl28, Rpl30, Rpl37, Rpl41, Rpl7, Rpl9, Rplp1, Rpph1, Rprd1b, Rps11, Rps13, Rps25, Rps27a, Rps28, Rps3a1, Rptor, Rpusd1,
Rpusd2, Rpusd4, Rrn3, Rrp12, Rrp36, Rrp7a, Rrp9, Rrs1, Rsad1, Rsbn1, Rsl24d1, Rsrc1, Rsrc2, Rsu1, Ruvbl1, Ruvbl2, Rwdd1, S100a11, Sae1, Safb2, Samm50, Sap30bp, Sapcd2, Sash3, Scaf1,
Scamp4, Scand1, Scap, Scd1, Scnm1, Sco2, Scpep1, Scrib, Sdr39u1, Sec11c, Sec16b, Sec23b, Sec24a, Sec61a1, Sec63, Secisbp2, Selplg, Senp3, Senp5, Sephs2, Serac1, Serf2, Setd4, Setd6, Sf3b1,
Sf3b2, Sf3b3, Sf3b5, Sf3b6, Sft2d2, Sfxn2, Sgf29, Sgpp1, Sh2b2, Sh2d1b1, Sh2d2a, Sh3tc1, Shcbp1l, Shfl, Sir2l1, Siva1, Skic3, Skic8, Skida1, Slamf8, Slamf9, Slc10a3, Slc16a1, Slc16a13, Rfc1,
Slc1a5, Slc25a14, Slc25a26, Slc25a33, Slc25a43, Slc25a53, Slc26a2, Slc2a1, Slc30a7, Slc31a2, Slc33a1, Slc35a4, Slc35a5, Slc35e2, Slc35f2, Slc37a1, Slc38a12, Slc38a9, Slc39a8, Slc41a1, Slc50a1, Slc5a6, Slc61a1, Slc66a1, Slc6a6,
Slc72a1, Slc75a1, Slc7a3, Slc7a6os, Slc9a5, Slc9a8, Slc9b2, Slf2, Slfn10, Slfn3, Slpi, Smarcb1, Smarce1, Smpdl3b, Smu1, Smyd3, Snapc5, Snapin, Snora61, Snord100, Snord42b, Snord43, Snord47, Snord58b, Snrpb,
Snrpd2, Snrpg, Snupn, Snw1, Snx1, Snx12, Snx17, Snx18, Snx8, Acat2, Socs4, Spdyaos, Spdye4b, Spg11, Spi1, Spout1, Spryd4, Spsb1, Srek1ip1, Srm, Srprb, Ss18l2, Ssbp1, St6galnac4, Stard5,
Stard6, Stat6, Steep1, Stil, STRA13, Strip1, Stt3a, Sugp2, Sumo1, Sun2, Surf1, Surf6, Susd1, Suv39h2, Swi5, Synj2bp, T2, Tacc3, Taf1, Taf10, Taf1c, Taf8, Taldo1, Tap1, Tapbp,
Tarbp2, Tasp1, Tatdn3, Tax1bp3, Tbc1d15, Tbc1d25, Tbc1d5, Tbccd1, Tbcd, Tbck, Tbrg4, Tcam1, Tcea2, Tceal9, Tcf12, Tcf19, Tcf4, Tcof1, Tcp1, Tcp11x2, Tcta, Tdrd3, Tedc2, Tefm, Tert,
Tex10, Tex22, Tfcp2, Tfpt, Tgif2, Thada, Thap4, Thap7, Them4, Thg1l, Thoc3, Thoc5, Thoc6, Thrap3, Thumpd1, Thyn1, Tial1, Ticrr, Timcc, Timm17a, Timm17b, Timm44, Timm50, Timm8a1, Timm8b,
Timm9, Timmdc1, Tln1, Tm7sf2, Tm9sf1, Tm9sf4, Tma16, Tmbim1, Tmco1, Tmco4, Tmco6, Tmed5, Tmed9, Tmem101, Tmem107, Tmem11, Tmem147, Tmem14c, Tmem161b, Tmem183a, Tmem186, Tmem208, Tmem223, Tmem230, Tmem234,
Tmem242, Tmem245, Tmem250, Tmem68, Tmem87b, Tmppe, Tmsb10, Tmx1, Tnfrsf22, Tnfsf13b, Tnfsf14, Tnfsf9, Tnip2, Tnni2, Tnrc6c, Toe1, Togaram1, Tomm34, Tomm40l, Tomm7, Tomm70a, Tonsl, Tpr, Tpra1, Tprn,
Tpt1, Tpx2, Traf5, Traip, Trap1, Trappc13, Treml2, Trim27, Trim33, Trim35, Trim37, Trim39, Trim68, Trit1, Trmt1, Trmt2a, Trmt6, Trmu, Trp53cor1, Trpc4ap, Trpm4, Tsacc, Tsen2, Tsen34, Tsfm,
Tshz1, Tsnax, Tspan4, Tspan5, Tspyl3, Tsr1, Tsr3, Tssc4, Ttk, Ttc21a, Ttc32, Ttc33, Ttc5, Ttc9c, Ttf2, Ttll12, Ttll9, Tubb4b, Tubd1, Tubg1, Tubg2, Tubgcp2, Tubgcp6, Tut1, Twnk,
Txlng, Txn1, Txnrd2, Tzmp1, U2af1, U2af1l4, Uap1l1, Uba6, Ubac1, Ubald1, Ubap2, Ube2c, Ube2m, Ube3c, Uba52, Ubqln4, Ubxn11, Ucp2, Uggt1, Uhrf1, Ulk3, Unc50, Uqcc2, Uqcc5, Uqcr10,
Uqcr11, Uqcrb, Uqcrc1, Uqcrq, Urgcp, Uros, Usp16, Usp40, Usp5, Utp11, Utp14a, Utp15, Utp23, Utp6, Vcpkmt, Vdac1, Vma12, Vpreb3, Vps11, Vps13c, Vps16, Vps18, Vps33a, Blm, Vps50, Vps51,
Vps53, Vwa1, Wars1, Was, Washc1, Washc4, Wdr18, Wdr24, Wdr25, Wdr27, Wdr3, Wdr33, Wdr45b, Wdr5, Wdr55, Wdr5b, Wdr62, Wdr73, Wdr75, Wdr77, Wdr90, Whr1, Xkr5, Xkr8, Xlr3a,
Xpc, Xpo5, Xpot, Xrcc3, Xrcc5, Xrn2, Yae1d1, Yju2, Ylpm1, Ythdf1, Ythdf2, Ythdf3, Ywhag, Zbed3, Zbtb32, Zbtb33, Zbtb43, Zbtb45, Zbtb48, Zbtb9, Zc3h18, Zcchc2, Zcchc7, Zcwpw1, Zdhhc13,
Zdhhc17, Zdhhc3, Zdhhc4, Zfand2a, Zfat, Zfp1004, Zfp1005, Zfp142, Zfp148, Zfp184, Zfp207, Zfp229, Zfp235, Zfp263, Zfp27, Zfp280c, Zfp300, Zfp322a, Zfp367, Zfp369, Zfp382, Zfp383, Zfp389, Zfp39, Zfp41,
Zfp438, Zfp455, Zfp456, Zfp457, Zfp458, Zfp46, Zfp472, Zfp51, Zfp511, Zfp54, Zfp563, Zfp568, Zfp593, Zfp595, Zfp605, Zfp607a, Zfp619, Zfp622, Zfp644, Zfp661, Zfp672, Zfp677, Zfp688, Zfp709, Zfp729a,
Zfp738, Zfp740, Zfp747, Zfp747l1, Zfp759, Zfp764, Zfp764l1, Zfp786, Zfp790, Zfp799, Zfp81, Zfp810, Zfp827, Zfp84, Zfp846, Zfp850, Zfp862-ps, Zfp869, Zfp871, Zfp874b, Zfp90, Zfp933, Zfp939, Zfp94, Zfp940,
Zfp952, Zfp958, Zfp961, Zfp974, Zfr, Zfyve16, Zfyve19, Zgpat, Zhx1, Zkscan14, Zkscan6, Zmym6, Zmynd11, Zmynd12, Zmynd19, Znhit6, Znrd2, Zpbp, Zpr1, Zswim9, Zxdc, Zzz3
